Lactobacillus acidophilus NCFM: curated Gene Ontology annotations
Source: UniProt-GOA
Evidence codes: EXP inferred from experiment; IDA direct assay; IEP expression pattern; ISS sequence or structural similarity

(2E,6E)-farnesyl diphosphate synthase activity (molecular function, GO:0004337)
- LBA1329 (Farnesyl diphosphate synthase): enables, IDA PMID:23493556

alpha-galactosidase activity (molecular function, GO:0004557)
- melA (Alpha-galactosidase Mel36A): enables, IDA PMID:21827767

aminopeptidase activity (molecular function, GO:0004177)
- pip (Proline iminopeptidase): enables, ISS

beta-galactosidase activity (molecular function, GO:0004565)
- lacM (Beta-galactosidase small subunit): enables, ISS
- lacL (Beta-galactosidase large subunit): enables, ISS
- lacZ (Beta-galactosidase LacZ): enables, EXP PMID:19841976

glycerol kinase activity (molecular function, GO:0004370)
- glpK (Glycerol kinase): enables, ISS

carbohydrate catabolic process (biological process, GO:0016052)
- melA: involved in, IDA PMID:21827767

glycerol metabolic process (biological process, GO:0006071)
- glpK: involved in, ISS

protein homotetramerization (biological process, GO:0051289)
- melA: involved in, IDA PMID:21827767

response to raffinose (biological process, GO:1901545)
- melA: involved in, IEP PMID:16505367

trans, trans-farnesyl diphosphate biosynthetic process (biological process, GO:0045337)
- LBA1329: involved in, IDA PMID:23493556
